Medullary reticular nucleus
Mus musculus, Enrichr library Allen Brain Atlas

Set type: genes expressed above or below the brain average in a brain structure
Resource: http://www.brain-map.org/

Up-regulated or higher (301):
2510039O18Rik, Aanat, Abca7, Abcb11, Abcc2, Abtb2, Adamdec1, Adamts14, Adcy10, Adgrf1, Adhfe1, Adm, Aif1, Angptl2, Angptl6, Ankrd60, Ankrd61, Apol6, Aqp9, Ar, Armcx5, Asb11, Asb2, Asb5, Asb6,
Aspn, Atg14, Atic, Atp2c2, Bace2, Bhmt2, Bpifa3, Bpnt2, Brdt, C11ORF73, C16ORF58, C16ORF62, C7ORF31, C9ORF173, Calcb, Capn3, Caskin2, Casp8ap2, Cckar, Cd46, Cd80, Cdc5l, Cdca4, Cenpp, Cep57,
Cimap1a, Clec11a, Clhc1, Cln8, Cndp1, Commd9, Cradd, Creb3l1, Crispld2, Crlf2, Crppa, Ctf1, Cth, Ctsw, Cyp26b1, Ddr1, Depdc7, Dhtkd1, Dnai7, Dnajb7, Dnmt3a, Dtd1, Dut, Dynlt2b, E2f2,
E4f1, Eif3f, Eif5, Elf4, Eps8l1, Esyt1, Etv3, F11, Fam170a, Fam170b, Fam174a, Fanca, Fech, Fgf15, Fgfr4, Fktn, Folr2, Frs3, Gab1, Gabra2, Gadd45b, Galnt12, Gbp6, Gemin5, Gfus,
Ghrh, Ghsr, Glt1d1, Gne, Gpr157, Gpx5, Grb7, H3c8, Hacd1, Hand1, Hars1, Hcrtr2, Herc6, Hlx, Hmgcll1, Hmx1, Hoxa2, Hoxb5, Hoxb6, Hoxc4, Hoxc6, Hs3st1, Hscb, Iho1, Ikzf1,
Il12rb1, Il21, Il21r, Ildr1, Ing1, Itpr3, Kbtbd3, Kcna10, Kcna7, Kcnip1, Kcnk18, Kcp, Kdm5d, Mpp1, Klf1, Klhl15, Klhl24, Krt35, Lcmt2, Lcn10, Letmd1, Lipe, Lipt2, Lmln, LOC100505478,
LOC101928991, Lrrc34, Lrriq4, Lsp1, Lvrn, Ly75, Mat1a, Mc3r, Med8, Mlxipl, Mmel1, Mmrn2, Mos, Mospd3, Mpz, Mr1, Mrpl10, Mrpl19, Mrpl22, Mrps2, Msgn1, Msh6, Mtap, Myb, Ndufaf2,
Nfam1, Nfatc2ip, Nrf1, Nfe2l2, Nipal4, Nmral1, Nod1, Myc, Npc1l1, Nudt15, Olfm4, Olig3, Olr1, Or51i2, Otog, P2ry14, Pabpc4l, Palb2, Patl2, Pax7, Pax8, Pax9, Pde8a, Pdlim2, Pdpn,
Pex11b, Phkg1, Pigx, Pikfyve, Pkd1l3, Pknox1, Pla2g4d, Plxna3, Ppp2r3c, Prkd1, Prrx2, Prss21, Prss42, Ptpn18, Ptprt, Rab32, Rara, Rarres1, Rgs10, Rgsl1, Rin2, Rnd2, Rnf168, Rpia, Rsad2,
Rtn2, S1pr3, Scamp3, Scarb1, Sdr16c5, Selenov, Sema4a, Sema4c, Sema5b, SERPINA3, Setbp1, Sh2d4a, Sit1, Slc11a2, Slc12a7, Slc12a8, Slc16a10, Slc18a3, Slc22a15, Slc25a25, Slc25a31, Slc27a2, Slc35b2, Slc39a14, Slc4a8,
Slc5a6, Slc6a16, Sox9, Spdya, Spint4, Sprr3, Srprb, St8sia4, Stk31, Stx11, Szt2, Taar9, Taf13, TAS2R1, Tbx21, Tcfl5, Tcp11l1, Tex28, Tigd4, Tinag, Tlr5, Tmc4, Tmem114, Tmem43, Tmprss5,
Tnfrsf1a, Top2a, Tprkb, Troap, Tsc22d4, Tshb, Ttc34, Tulp4, Tyms, Unc93a, Vip, Vrtn, Vsx2, Wdr81, Wee2, Wnt1, Wnt10b, Wnt2b, Wnt4, Wnt8b, Xpnpep2, Zbtb1, ZNF251, ZNF408, ZNF502,
Znrd2

Down-regulated or lower (300):
1700024G13Rik, Acad10, Acad8, Adam11, Adipoq, Adnp2, Agr3, Agxt, Ahsa1, Alas1, Aldh3a2, Aldh6a1, Alkbh7, Anapc4, Ankrd23, Ankrd42, Aph1b, Api5, Apip, Aqp3, Arcn1, Arid4a, Arih2, Armc1, As3mt,
Atad1, Atcay, Atf7ip, Atg13, Atp6v0d1, Aup1, B3gat1, Bbs9, Blk, Brox, C11ORF30, C17ORF98, C19ORF45, C1ORF54, C7ORF25, Cabp5, Calhm2, Ccdc116, Ccdc28a, Ccdc39, Ccng1, Ccnj, Ccnl2, Cd47, Cd79a,
Cdc23, Cdc42ep2, Cdk17, Cenpm, CES3, Chd3, Chpf2, Chrac1, Cilk1, Clp1, Clps, Cmklr2, Cnot10, Cog2, Commd3, Cox7a2, Csf1r, Ctsh, Cybb, Dcaf12, Dcaf13, Ddb2, Ddo, Ddx31, Deaf1,
Derl1, Dhrs7b, Dhx8, Dnai4, Dnajc4, Dolpp1, Dync1li1, Ect2, Edn2, Eef1g, Ehhadh, Eif3m, Elmo2, Enox1, Epm2aip1, Eps8l2, Esco1, Exoc3, Exosc10, Exosc7, Ext2, F2rl1, F3, FAHD2B, Fam20b,
Farp2, Fbxl12, Fermt1, Fkbp1a, Flad1, Flcn, Fmo1, Fndc8, FUT10, Gabra1, Gamt, Gapvd1, Galt, Gjb4, Glb1l2, Gnl2, Gps1, Gpx8, Grk6, Hacl2, Hbs1l, Hcfc2, Hdac7, Hook1, Hook2,
Hsd17b4, Inha, Inmt, Isca1, Itm2b, Jph2, Katnal1, Kdm3a, Kdm5b, KIAA1324, KIAA1598, Klhdc4, Kmt5b, Lancl3, Large2, Lbh, Lect2, Lonrf3, Lrp1, Lrpap1, Ly6g5b, Lysmd4, Macroh2a1, Mad2l1bp, Mast3,
Matn4, Mau2, Mcfd2, Mcrip1, Med29, Megf6, Mettl25b, Mettl8, Mfap3, Mgat4c, Mis12, Mlf2, Mrpl14, Mrps16, Mtif2, Myl6b, Nagpa, Ncoa3, Ndufaf3, Necap2, Nedd8, Nhlh2, Nipal2, Nme7, Nono,
Nox4, Npepps, Nucks1, Nudc, Olah, Pa2g4, Pank1, Pcdha7, Pcdhgc3, Pdx1, Pdzd4, Pecr, Pex3, Phf23, Pigyl, Pkm, Plagl1, Pomgnt1, Pprc1, Prkrip1, Prpf6, Prr12, Psmg3, Pten, Ptges2,
Ptk2, Ptprn2, Pxdn, Rab24, Rac1, Rarg, Rc3h1, Rcn3, Rdh5, Reep3, Rhbdl1, Rnase1, Rnase13, Rnasek, Rnf141, Rpe, Rpl22, Rps15, Rps21, Rps3, Rrp7a, Rtl6, Sack1c, Sdccag8, Sdhc,
Selenom, Senp6, SERPINA1, Setd4, Setx, Sh3rf2, Sidt2, Slc16a13, Slc1a5, Slc26a11, Slc46a3, Snrnp70, Spam1, Spata2, Spats2, Spcs1, Spef1, Srpx2, St18, St3gal4, St6gal2, Stat6, Stk16, Sulf2, Sult1c2,
Suz12, Syde2, Tacc3, Tafa3, Tagap, Tapbpl, Tbc1d13, Tcp11l2, Tdp1, Tecpr1, Tef, Tex9, Tmbim6, Tmco6, Tmed7, Tmeff2, Tmem119, Tmem164, Tmem17, Tmem200a, Tmem47, Tnfrsf17, Tom1, Trafd1, Tram1,
Trappc9, Trim55, Trp53rkb, Tsku, Tspyl1, Ttc23l, Tubgcp5, Ube2h, Usp4, Vti1b, Wipf1, Xrcc4, Zbtb8b, Zc3h10, Zcchc9, Zfand6, Zfp280d, Zfp551, Zfp57, Zic2, Zmynd11, ZNF334, ZNF644, ZNF7, Zswim1
